Kinase: PAK4 (p21 (RAC1) activated kinase 4)
Species: Homo sapiens
Database: KEA3, BioGRID 2021 library
Content: binding partners from BioGRID

Interacting proteins (77):
- TERF1 (telomeric repeat binding factor 1)
- PTPN7 (protein tyrosine phosphatase non-receptor type 7)
- LRRK1 (leucine rich repeat kinase 1)
- KLHL42 (kelch like family member 42)
- PLEKHA4 (pleckstrin homology domain containing A4)
- H1-1 (H1.1 linker histone, cluster member)
- SNW1 (SNW domain containing 1)
- G6PD (glucose-6-phosphate dehydrogenase)
- TP53 (tumor protein p53)
- MMP2 (matrix metallopeptidase 2)
- CDH1 (cadherin 1)
- CBY1 (chibby 1, beta catenin antagonist)
- NTRK1 (neurotrophic receptor tyrosine kinase 1)
- RAB3IP (RAB3A interacting protein)
- SRPK1 (SRSF protein kinase 1)
- PAK5 (p21 (RAC1) activated kinase 5)
- PPARG (peroxisome proliferator activated receptor gamma)
- SFN (stratifin)
- KIF13B (kinesin family member 13B)
- MDM2 (MDM2 proto-oncogene)
- LAMP1 (lysosome associated membrane protein 1)
- YWHAG (tyrosine 3-monooxygenase/tryptophan 5-monooxygenase activation protein gamma)
- RPS6KA2 (ribosomal protein S6 kinase A2)
- PAK6 (p21 (RAC1) activated kinase 6)
- PAK4 (p21 (RAC1) activated kinase 4)
- FBXO25 (F-box protein 25)
- GGNBP2 (gametogenetin binding protein 2)
- YWHAB (tyrosine 3-monooxygenase/tryptophan 5-monooxygenase activation protein beta)
- PPM1A (protein phosphatase, Mg2+/Mn2+ dependent 1A)
- KCTD3 (potassium channel tetramerization domain containing 3)
- SH3RF2 (SH3 domain containing ring finger 2)
- STYX (serine/threonine/tyrosine interacting protein)
- PTPN4 (protein tyrosine phosphatase non-receptor type 4)
- TMPRSS11A (transmembrane serine protease 11A)
- INKA1 (inka box actin regulator 1)
- VCL (vinculin)
- PPM1B (protein phosphatase, Mg2+/Mn2+ dependent 1B)
- APP (amyloid beta precursor protein)
- DGCR6L (DiGeorge syndrome critical region gene 6 like)
- HECW2 (HECT, C2 and WW domain containing E3 ubiquitin protein ligase 2)
- PXN (paxillin)
- CARMIL1 (capping protein regulator and myosin 1 linker 1)
- XPO1 (exportin 1)
- NRAS (NRAS proto-oncogene, GTPase)
- YWHAZ (tyrosine 3-monooxygenase/tryptophan 5-monooxygenase activation protein zeta)
- EGFR (epidermal growth factor receptor)
- RAN (RAN, member RAS oncogene family)
- YWHAQ (tyrosine 3-monooxygenase/tryptophan 5-monooxygenase activation protein theta)
- LIMK1 (LIM domain kinase 1)
- ITGAV (integrin subunit alpha V)
- CDC5L (cell division cycle 5 like)
- RHOU (ras homolog family member U)
- ITGB3 (integrin subunit beta 3)
- DLST (dihydrolipoamide S-succinyltransferase)
- ABL1 (ABL proto-oncogene 1, non-receptor tyrosine kinase)
- TMEM17 (transmembrane protein 17)
- ARHGEF11 (Rho guanine nucleotide exchange factor 11)
- NAA20 (N-alpha-acetyltransferase 20, NatB catalytic subunit)
- SUPT5H (SPT5 homolog, DSIF elongation factor subunit)
- ACTB (actin beta)
- RCC2 (regulator of chromosome condensation 2)
- ITGB5 (integrin subunit beta 5)
- SRPK2 (SRSF protein kinase 2)
- CDK6 (cyclin dependent kinase 6)
- LATS2 (large tumor suppressor kinase 2)
- DDX6 (DEAD-box helicase 6)
- EZR (ezrin)
- RAC1 (Rac family small GTPase 1)
- MTUS2 (microtubule associated scaffold protein 2)
- G3BP1 (G3BP stress granule assembly factor 1)
- RHOV (ras homolog family member V)
- CDC42 (cell division cycle 42)
- KRAS (KRas proto-oncogene, GTPase)
- NAA25 (N-alpha-acetyltransferase 25, NatB auxiliary subunit)
- YWHAE (tyrosine 3-monooxygenase/tryptophan 5-monooxygenase activation protein epsilon)
- ARHGEF2 (Rho/Rac guanine nucleotide exchange factor 2)
- POT1 (protection of telomeres 1)
